# O-acetyl-ADP-ribose deacetylase activity

Organism: Danio rerio
Source: Gene Ontology annotations
Aspect: molecular function
Evidence codes: IEA electronic annotation; ISS sequence or structural similarity

Catalysis of the reaction O-acetyl-ADP-ribose + H2O = ADP-ribose + acetate. Removes the acetyl group from either the 2'' or 3'' position of O-acetyl-ADP-ribose.

Genes annotated directly (2):
- adprs (ADP-ribosylserine hydrolase): enables, ISS
- macrod1 (mono-ADP ribosylhydrolase 1): enables, IEA

Identifier: GO:0061463
Parent terms: is a deacetylase activity; is a carboxylic ester hydrolase activity
